Relations of Homo sapiens LTB4R in MSigDB transcription factor motif sets, through Pathway Commons

LTB4R has its expression controlled by ELK1; GCM1; SPI1.